parkinsonism with favorable response to dopaminergic medication
Homo sapiens, Harmonizome dataset HPO Gene-Disease Associations

Link: http://compbio.charite.de/hpoweb/showterm?id=HP:0002548
Set type: phenotype
Association: gene-phenotype associations by mapping disease genes to disease phenotypes
Measurement: association by data aggregation

Genes (9):
- ATP13A2 (ATPase cation transporting 13A2)
- FBXO7 (F-box protein 7)
- GCH1 (GTP cyclohydrolase 1)
- GIGYF2 (GRB10 interacting GYF protein 2)
- HTRA2 (HtrA serine peptidase 2)
- LRRK2 (leucine rich repeat kinase 2)
- POLG (DNA polymerase gamma, catalytic subunit)
- TAF1 (TATA-box binding protein associated factor 1)
- TH (tyrosine hydroxylase)
